Organism: Sus scrofa
Source: Gene Ontology annotations
Aspect: biological process
Evidence codes: IEA electronic annotation

Genes annotated directly (1):
- GLB1 (galactosidase beta 1): involved in, IEA

GO term: keratan sulfate proteoglycan catabolic process
The chemical reactions and pathways resulting in the breakdown of keratan sulfate proteoglycans, which consist of a core protein linked to a keratan sulfate glycosaminoglycan. The keratan sulfate chain is composed of the repeating disaccharide unit beta-(1,4)-N-acetyl-D-glucosamine-beta-(1,3)-galactose, both of which can be sulfated.
Identifier: GO:0042340
Synonyms: keratan sulfate breakdown; keratan sulfate catabolism; keratan sulfate degradation; keratan sulphate catabolic process; keratan sulphate catabolism
Parent terms: is a proteoglycan catabolic process; is a keratan sulfate proteoglycan metabolic process
